# congenital nongoitrous hypothyroidism 5

Organism: Rattus norvegicus
Source: Alliance of Genome Resources disease annotations
Evidence codes: IEA electronic annotation

A congenital hypothyroidism that has material basis in heterozygous mutation in the NKX2-5 gene on chromosome 5q35.

Associated genes (1):
- Nkx2-5 (NK2 homeobox 5): implicated via orthology, IEA based on NKX2-5 (Hsa)

Identifier: DOID:0070125
Synonyms: CHNG5
Parent terms: is a autosomal dominant disease; is a Congenital Nongoitrous Hypothyroidism
